Organism: Homo sapiens
Source: GenCC gene-disease validity submissions

Genes (1):
- TRAC (T cell receptor alpha constant): moderate (autosomal recessive, ClinGen) PMID:2421164 PMID:21206088; limited (unknown, Labcorp Genetics (formerly Invitae)) PMID:21206088 PMID:33909184; supportive (autosomal recessive, Orphanet) PMID:21206088; moderate (autosomal recessive, PanelApp Australia) PMID:21206088

Disease: TCR-alpha-beta-positive T-cell deficiency
Identifier: MONDO:0014160
